Organism: Mus musculus
Source: Alliance of Genome Resources disease annotations
Evidence codes: IEA electronic annotation; TAS traceable author statement

Associated genes (1):
- Asl (argininosuccinate lyase): implicated, TAS (Asl<tm1Wjc>) PMID:12559843; TAS (Asl<tm1Brle>) PMID:22541557 | marker via orthology, IEA based on ASL (Hsa) | implicated via orthology, IEA based on ASL (Hsa), Argl (Dme)

Disease: argininosuccinic aciduria
An amino acid metabolic disorder that involves the accumulation of argininosuccinic acid (ASA) in the blood and urine.
Identifier: DOID:14755
Synonyms: arginino succinase deficiencies; Argininosuccinase Deficiency; arginino succinase deficiency; Argininosuccinate Acidemia; Argininosuccinate Acidemias; Argininosuccinate Lyase Deficiencies
Parent terms: is a urea cycle disorder
